# Nkx6-1 (NK6 homeobox 1)

Organism: Mus musculus
Source: TransmiR v3, ChIP-seq

Level 1: binding at a predicted promoter (39):
- mmu-mir-702
- mmu-mir-684-1
- mmu-mir-7077
- mmu-mir-29b-2
- mmu-mir-3086
- mmu-mir-6236
- mmu-mir-7219
- mmu-mir-7655
- mmu-mir-1941
- mmu-mir-615
- mmu-mir-101c
- mmu-mir-7687
- mmu-mir-7065
- mmu-mir-700
- mmu-mir-6934
- mmu-mir-138-2
- mmu-mir-7049
- mmu-mir-5104b
- mmu-mir-6962
- mmu-mir-378c
- mmu-mir-6986
- mmu-mir-7073
- mmu-mir-1224
- mmu-mir-6376
- mmu-mir-185
- mmu-mir-7227
- mmu-mir-8107
- mmu-mir-6956
- mmu-mir-7085
- mmu-mir-5136
- mmu-mir-484
- mmu-mir-7078
- mmu-mir-187
- mmu-mir-6987
- mmu-mir-7a-2
- mmu-mir-29c
- mmu-mir-12185
- mmu-mir-5112
- mmu-mir-759

Level 2: binding at a promoter supported by high-throughput data (58):
mmu-mir-106b mmu-mir-1839 mmu-mir-1958 mmu-mir-1981 mmu-mir-219b mmu-mir-22 mmu-mir-25 mmu-mir-301a mmu-mir-3064 mmu-mir-3077 mmu-mir-3084-1 mmu-mir-3092 mmu-mir-30d mmu-mir-343 mmu-mir-3572 mmu-mir-375 mmu-mir-423 mmu-mir-5121 mmu-mir-5124a mmu-mir-5125 mmu-mir-5133 mmu-mir-568 mmu-mir-6359 mmu-mir-6402 mmu-mir-6897
mmu-mir-6898 mmu-mir-6900 mmu-mir-6905 mmu-mir-6911 mmu-mir-6928 mmu-mir-6958 mmu-mir-6966 mmu-mir-6967-1 mmu-mir-6967-2 mmu-mir-697 mmu-mir-6979 mmu-mir-6984 mmu-mir-6998 mmu-mir-7009 mmu-mir-7024 mmu-mir-7026 mmu-mir-7027 mmu-mir-7037 mmu-mir-7064 mmu-mir-7069 mmu-mir-707 mmu-mir-7079 mmu-mir-7081 mmu-mir-7084 mmu-mir-7089
mmu-mir-7090 mmu-mir-7237 mmu-mir-7665 mmu-mir-7a-1 mmu-mir-872 mmu-mir-92b mmu-mir-93 mmu-mir-9769
